Organism: Rattus norvegicus
Source: Rat Genome Database disease ontology annotations
Evidence codes: ISO sequence orthology

Genes annotated directly (1):
- Gbe1 (1,4-alpha-glucan branching enzyme 1): ISO from CTD; ISO from OMIM; ISO from ClinVar PMID:10545044

Disease: Polyglucosan Body Disease, Adult Form
Identifier: DOID:9007497
Synonyms: adult polyglucosan body disease; adult polyglucosan body neuropathy; APBD; APBN; POLYGLUCOSAN BODY NEUROPATHY, ADULT FORM
Parent terms: is a glycogen storage disease; is a nervous system disease
